Gene list: hepatocyte proliferation
Species: Danio rerio
Database: FishEnrichr library Phenotype GeneRIF Predicted zscore
Set type: genes predicted for the term from their co-expression with genes already linked to it

Genes (73):
acvrl1 add3a ascl1a barx1 bcl2a cisha cldn5a cnbpb cnn2 creb3l2 crip2 ctsk cxcl18b dla dlx1a dlx2a dlx5a e2f1 ednraa egfra egr1 eif1axb elocb enpp1 entpd1
fosab fosl2 foxc1b fzd2 gbx2 hapln1a havcr1 hes1 hey1 hspa12b ifi30a ifitm1 igf2b irf8 jdp2b lgals2a lyn mafba mcamb mdka mmp14b mpeg1.1 msna mtmr8 pax9
pdgfrb pmaip1 pmm2 rab1ab rasgrp4 rpl22 rpl36 rps19 sdc4 slc3a2a slc7a7 smad1 socs3a spry4 srgap2 tbx2a tcf21 tmsb4x tnfrsf1a trpv1 wnt9b wt1b zeb2a
